Kinase: SRC (SRC proto-oncogene, non-receptor tyrosine kinase)
Species: Homo sapiens
Database: KEA3, Cheng.PPI library
Content: binding partners compiled by Cheng and colleagues

Interacting proteins (383):
ABI1, ABL1, ABL2, ACAP1, ACTA1, ACTB, ACTN1, ADAM12, ADAM15, ADGRE5, ADRB2, ADRB3, AFAP1, AFAP1L2, AFDN, AHR, AIRE, AKAP6, AKT1, ANKRD11, ANXA1, ANXA2, APOL5, AR, ARHGAP1,
ARHGAP17, ARHGAP32, ARHGAP35, ARID1A, ARNT, ARR3, ARRB1, ARRB2, ASAP1, ASAP2, ASB16, ATP2B4, AXL, BCAR1, BCR, BICRA, BMX, CARM1, CAST, CAV1, CAV2, CBL, CBLB, CBLC, CBLL1,
CCNA1, CCNA2, CCND1, CD2AP, CD33, CD36, CD44, CD46, CD59, CDC25C, CDC37, CDCP1, CDH1, CDH5, CDK5, CDKN1B, CEACAM1, CEACAM3, CELSR2, CFL1, CHUK, CKAP5, CNTNAP1, CRK, CRMP1,
CSF1R, CSK, CSNK2A1, CTNNB1, CTNND1, CTTN, CUL9, CYP4F2, DAAM1, DAB1, DAB2, DAG1, DAPP1, DDR2, DDX4, DDX5, DGKA, DGKZ, DLG4, DLGAP1, DLGAP2, DLGAP3, DLGAP4, DLX4, DNM1,
DNM2, DOCK1, DOCK3, DOK1, DOK2, DOK4, DUSP15, EDNRA, EFNA5, EFNB1, EFNB2, EFS, EGFR, EGLN1, EIF3D, EP300, EPB41L3, EPHB2, EPS8, ERBB2, ERBB3, ESR1, ESR2, ESRRA, ETS2,
EVL, EXTL3, F2RL2, FANCA, FARP2, FAS, FASLG, FCGR2B, FCGR2C, FGFR1, FGR, FHIT, FLACC1, FLNA, FOXO1, FRS2, FYB1, FYN, GAB2, GAB3, GCDH, GFAP, GIT1, GJA1, GJB1,
GNS, GRB10, GRB2, GRIN2B, GRK2, GSN, GTF2I, GUCY2C, HCN2, HDAC3, HLA-A, HLA-B, HNF1A, HNF4G, HNRNPK, HOXC8, HRAS, HSP90AA1, HSPA2, HSPA5, ID4, IGF1R, IKBKB, IKBKG, IL6R,
INPPL1, INSR, IQGAP1, ISG20L2, ITCH, ITGB3, ITK, KCNA5, KCNB1, KCND3, KCNQ5, KCTD3, KDR, KHDRBS1, KIFAP3, KIT, KRT10, LCP2, LCT, LIG3, LNX1, LRP1, MAL, MAP4K1, MAPK15,
MAPK8IP3, MAPT, MATK, MED28, MEPE, MET, MICAL1, MKI67, MPZL1, MST1R, MUC1, MYLK, NCOA6, NDFIP2, NFKBIA, NKX2-1, NMT1, NOS2, NPHS1, NR1H2, NR1H3, NR1H4, NR1I2, NR1I3, NR3C1,
NR5A2, NXPH3, OGN, OSTF1, P2RY2, PAK2, PALM2AKAP2, PAX3, PAX7, PDCD6IP, PDE6G, PDGFRB, PDIA2, PDPK1, PECAM1, PELP1, PGR, PHACTR2, PIK3R1, PKD1, PLCG1, PLD1, PLD2, PLSCR1, POLD1,
PPARA, PPARD, PPARGC1B, PRDM2, PRICKLE3, PRKACA, PRKCA, PRKCD, PRKCE, PRKCH, PRKCI, PRKCZ, PRKD1, PSMB9, PTK2, PTK2B, PTPA, PTPN1, PTPN11, PTPN18, PTPN2, PTPN21, PTPN6, PTPRA, PTPRE,
PXN, RAB3GAP2, RACK1, RAF1, RALGAPB, RAPGEF1, RARA, RARB, RARG, RASA1, RBBP6, RGS16, RIN3, ROR1, RORB, RPL10, RPL13, RPP38, RPS6KB1, RPS6KB2, RRAS, RTN4, RXRA, RXRB, SALL1,
SCN9A, SDCBP, SELENON, SH2D3C, SH3BP1, SH3KBP1, SH3PXD2A, SHANK2, SHANK3, SHB, SHC1, SHROOM2, SKAP1, SLC9A2, SMAD3, SMARCB1, SMARCC1, SMARCE1, SNW1, SNX17, SNX3, SORBS1, SOS1, SOS2, SP1,
SPRR2A, SPTAN1, SRCIN1, SRF, STAP2, STAT1, STAT3, STAT5A, STAT5B, STAT6, STUB1, SYK, SYN1, SYTL2, TCF4, TERT, TGM2, THRA, THRB, TIAM1, TLR3, TLR4, TLR9, TNFRSF11A, TNFRSF1A,
TNFSF11, TNK2, TNS3, TRAF1, TRAF3, TRAF6, TRAT1, TRIP10, TRIP11, TRIP4, TRIP6, TRPC6, TRPV4, TUB, TULP4, TXK, TYRO3, UBR5, VCL, VCP, VDR, VIL1, WAS, WBP11, WDHD1,
WWOX, YTHDC1, YWHAB, YWHAE, YWHAG, YWHAH, ZNF658B, ZP2
